# GOBP_REGULATION_OF_ANIMAL_ORGAN_FORMATION

Organism: Homo sapiens
Source: MSigDB 2026.2.Hs, GO biological process

regulation of animal organ formation

Members (12):
BMP2 BMP4 CITED2 DKK1 GATA5 MESP1 POU5F1 ROBO1 ROBO2 SIX1 SULF1 WT1

Exact source: GO:0003156
